Phenotype: Skin-colored papule
Species: Homo sapiens
Database: Human Phenotype Ontology gene annotations
Description: A papule with the same color as the surrounding skin.
Identifier: HP:0025512
Synonyms: Flesh-colored papule
Parent terms: is a Papule

Genes with this phenotype in their diseases (1):
- ATP2A2 (ATPase sarcoplasmic/endoplasmic reticulum Ca2+ transporting 2): Acrokeratosis verruciformis of Hopf (ORPHA:79151, very frequent)
